Organism: Homo sapiens
Source: Harmonizome dataset Pathway Commons Protein-Protein Interactions
Set type: interacting protein
Association: protein-protein associations from low-throughput or high-throughput protein-protein interaction data
Measurement: association by data aggregation

Genes (121):
NOMO1, FBN1, BTN2A1, PSAP, EHD1, HEXA, UBR7, EZR, ATP1B3, LAMA5, ASAH1, XPNPEP1, GTF3C4, POFUT4, ITGA5, NUP210, COLGALT1, COL5A1, SERPINA1, ADNP, LAMP2, TPBG, WARS1, STT3B, NCSTN,
P4HA1, PCYOX1, HK1, RAD23A, GBA1, CD44, SETD3, TMX3, TPP1, FOLR1, API5, ITGB1, PPT1, NOL3, P3H1, LAMC1, H2AZ2, TUBB4A, GAA, CD276, CD109, DNASE2, CRTAP, ERO1A, ITGAV,
SSR1, ACP2, EMC1, NUBP1, VPS37C, LAMP1, STT3A, PLOD2, BTD, APMAP, BSG, ECE1, SEL1L, CLU, MARCKS, TUBB, TFRC, ITGA3, NUBP2, PIGS, PODXL2, PLOD1, IGF2R, TREML2, DSG1,
SGSH, P4HTM, M6PR, GNS, PLOD3, UBC, HERC4, STOM, NPC1, C9orf78, HYOU1, PLXNB2, L1CAM, EYS, MAN2B1, SCARB1, SCARB2, ELAVL1, NCEH1, SUMF1, PDCD10, LGALS3BP, GLMP, TXNDC15, TSPEAR,
A2M, GUSB, LIMD1, DPP7, SIAE, SLC3A2, HSPA13, CLN5, CLPTM1, FKBP10, ATP6AP1, LNPEP, CD36, ADGRE5, PLA2G15, UBA6, PIGR, PIGT, STK39, SUN2, CTSD

Set: FKBP9
FK506 binding protein 9, 63 kDa.  (NCBI Entrez Gene Database, 11328)
Link: http://www.ncbi.nlm.nih.gov/gene/11328
